phospholipase C-activating angiotensin-activated signaling pathway
Macaca mulatta, Gene Ontology annotations

A phospholipase C-activating G protein-coupled receptor signaling pathway initiated by angiotensin binding to its receptor on the surface of a target cell, and ending with the regulation of a downstream cellular process, e.g. transcription.

Identifier: GO:0086097
Synonyms: angiotensin-mediated signaling pathway via activation of phospholipase C; Gq-coupled angiotensin receptor signaling pathway; phospholipase C-activating angiotensin receptor signaling pathway; PLC-activating angiotensin receptor signaling pathway
Parent terms: is a phospholipase C-activating G protein-coupled receptor signaling pathway; is a angiotensin-activated signaling pathway
Aspect: biological process
Evidence codes: IEA electronic annotation

Genes annotated directly (3):
- ACTN2 (actinin alpha 2): involved in, IEA
- AGTR1 (angiotensin II receptor type 1): involved in, IEA
- MAS1 (MAS1 proto-oncogene, G protein-coupled receptor): involved in, IEA
